Organism: Homo sapiens
Source: Harmonizome dataset GeneRIF Biological Term Annotations
Set type: biological term
Association: gene-biological term associations from literature-supported statements describing functions of genes
Measurement: association by literature curation

Genes (83):
CXCL8, STAT3, ANXA2, MIR124-2, PRKCI, GPNMB, PLAU, XRCC1, MIR133B, CTNND1, MAPK1, EGFR, CTTN, SFRP1, F2, HMGN5, HOXC8, AKT1, RARB, PAK2, IL6, GADD45A, ZBTB16, WNT1, PAK1,
CLU, AR, IL32, PBX1, NTSR1, ERCC1, TRPS1, PAK6, CDH1, HGF, MAPK3, SOX2, UCHL1, AGER, TMX1, ATG5, TPM2, MAPK14, EGF, BMI1, TRPC6, MIR124-1, SFN, GDF15, MMP2,
PURA, PDZD2, ADRA1B, NF2, CXCL5, SIRT1, MMP9, RECK, IL24, PLAUR, MIR133A1, MST1R, SKP2, NFKB1, CXCL1, NCOA4, VEGFA, PTPRZ1, CGB3, MIR375, URGCP, ESR1, TP53, SMAD4, PTK2,
S100A4, GSTP1, CDH3, MIR124-3, HIF1A, TGFA, ALKBH3, CHGA

Gene set: du145
